GO term: pigment biosynthetic process
Species: Nakaseomyces glabratus CBS 138
Database: Gene Ontology annotations
Description: The chemical reactions and pathways resulting in the formation of a pigment, any general or particular coloring matter in living organisms, e.g. melanin.
Identifier: GO:0046148
Synonyms: pigment anabolism; pigment biosynthesis; pigment formation; pigment synthesis
Parent terms: is a pigment metabolic process
Child terms with annotated genes: heme biosynthetic process (1)
Aspect: biological process
Evidence codes: IMP mutant phenotype

Genes annotated directly (1):
- ARO8 (bifunctional 2-aminoadipate transaminase/aromatic-amino-acid:2-oxoglutarate transaminase): acts upstream of or within, IMP PMID:20199593

Further genes annotated to more specific terms (1):
- CAGL0F03685g
